GO term: ubiquitin-dependent protein catabolic process via the N-end rule pathway
Species: Rattus norvegicus
Database: Gene Ontology annotations
Description: The chemical reactions and pathways resulting in the breakdown of a protein or peptide covalently tagged with ubiquitin, via the N-end rule pathway. In the N-end rule pathway, destabilizing N-terminal residues (N-degrons) in substrates are recognized by E3 ligases (N-recognins), whereupon the substrates are linked to ubiquitin and then delivered to the proteasome for degradation.
Identifier: GO:0071596
Synonyms: ubiquitin-dependent protein breakdown via the N-end rule pathway; ubiquitin-dependent protein catabolism via the N-end rule pathway; ubiquitin-dependent protein degradation via the N-end rule pathway
Parent terms: is a proteasome-mediated ubiquitin-dependent protein catabolic process
Aspect: biological process
Evidence codes: IBA biological aspect of ancestor; IEA electronic annotation; ISO sequence orthology

Genes annotated directly (6):
- Ubr3 (ubiquitin protein ligase E3 component n-recognin 3): involved in, IEA; IBA
- Ubr4 (ubiquitin protein ligase E3 component n-recognin 4): involved in, IBA; ISO
- Ubr5 (ubiquitin protein ligase E3 component n-recognin 5): involved in, ISO
- Ubr1 (ubiquitin protein ligase E3 component n-recognin 1): involved in, IEA; ISO
- Ate1 (arginyltransferase 1): involved in, IEA; ISO
- Ubr2 (ubiquitin protein ligase E3 component n-recognin 2): involved in, IEA; IBA; ISO
